GO term: activin binding
Species: Macaca mulatta
Database: Gene Ontology annotations
Description: Binding to activin, a dimer of inhibin-beta subunits.
Identifier: GO:0048185
Parent terms: is a protein-containing complex binding
Aspect: molecular function
Evidence codes: IBA biological aspect of ancestor; IEA electronic annotation

Genes annotated directly (5):
- ACVR1B (activin A receptor type 1B): enables, IBA; IEA | contributes to, IEA
- ACVR2A (activin A receptor type 2A): contributes to, IEA | enables, IEA
- ACVR1 (activin A receptor type 1): enables, IEA
- FST (follistatin): enables, IBA; IEA
- ACVRL1 (activin A receptor like type 1): enables, IEA

Genes annotated directly: enables, IBA (4):
ACVR2B, FSTL3, TGFBR1, TGFBR2
